Organism: Homo sapiens
Source: Comparative Toxicogenomics Database

Marker or mechanism genes (7):
- PYCARD (PYD and CARD domain containing): PMID 16778195
- BIRC5 (baculoviral IAP repeat containing 5): PMID 15981204
- CYP2A6 (cytochrome P450 family 2 subfamily A member 6): PMID 17549345
- TP53 (tumor protein p53): PMID 17290066
- UGT1A1 (UDP glucuronosyltransferase family 1 member A1): PMID 20946520
- SMARCA4 (SWI/SNF related BAF chromatin remodeling complex subunit ATPase 4): PMID 24658001, 24658002, 24658004, 26343384
- MTOR (mechanistic target of rapamycin kinase): PMID 20946520

Therapeutic target genes (1):
- NPPA (natriuretic peptide A): PMID 18717826

Disease: Carcinoma, Small Cell
Identifier: MESH:D018288
